Organism: Homo sapiens
Source: miEAA, NPInter precursor

microRNAs (1):
- hsa-mir-26a-1

microRNA set: TMCC3
